Cell type: Cancer stem cell, Undefined, Tongue Squamous Cell Carcinoma
Species: Homo sapiens
Database: CellMarker 2.0
Papers: [Biological characteristics of CD133+ subpopulation in tongue squamous cell carcinoma Tca8113 cell line]. Hua xi kou qiang yi xue za zhi = Huaxi kouqiang yixue zazhi = West China journal 2010 (PMID 21179699) | Aldehyde dehydrogenase activity is a cancer stem cell marker of tongue squamous cell carcinoma. Molecular medicine reports 2012 (PMID 22307065)
Tissue: Undefined
Condition: Tongue Squamous Cell Carcinoma

Marker genes (2):
- PROM1 (prominin 1): reported as CD133; experiment (PMID 21179699)
- ALDH: experiment (PMID 22307065)
